negative regulation of cardiac chamber formation
Homo sapiens, Gene Ontology annotations

Any process that stops, prevents or reduces the frequency, rate or extent of cardiac chamber formation.

Identifier: GO:1901211
Synonyms: down regulation of cardiac chamber formation; down regulation of heart chamber formation; down-regulation of cardiac chamber formation; down-regulation of heart chamber formation; downregulation of cardiac chamber formation; downregulation of heart chamber formation
Parent terms: is a negative regulation of developmental process; is a regulation of cardiac chamber formation
Regulates: negatively regulates cardiac chamber formation
Aspect: biological process
Evidence codes: IEA electronic annotation; ISS sequence or structural similarity

Genes annotated directly (1):
- TBX2 (T-box transcription factor 2): involved in, ISS; IEA
